Organism: Mus musculus
Source: Enrichr library ESCAPE
Set type: gene sets from embryonic stem cell studies: binding targets, perturbation responses, interactions and screen hits
Resource: http://www.maayanlab.net/ESCAPE/

Up-regulated or higher (1000):
1110038F14Rik, 1600029I14Rik, 1700001J03Rik, 1700013H16Rik, 1700018M17Rik, 1700028I16Rik, 2200002D01Rik, 2210409E12Rik, 2310065F04Rik, 2310067E19Rik, 2410124H12Rik, 2810049E08Rik, 2810455O05Rik, 2900011G08Rik, 3830403N18Rik, 4732465J04Rik, 4831426I19RIK, 4833419E13Rik, 4833432E10Rik, 4930429E23Rik, 4930430J02Rik, 4930523C07Rik, 4930599N23Rik, 4931430N09Rik, 4931432P07Rik,
4932435O22Rik, 4933412E12Rik, 4933413J09Rik, 5730437C11Rik, 5730510P18Rik, 6430503K07Rik, 6430553K19Rik, 8030474K03Rik, 8430425A16Rik, 9330162012Rik, 9330162G02Rik, 9430024C03Rik, 9530039L23Rik, 9530082P21Rik, A530065N20Rik, A630001O12Rik, A630012P03Rik, A830039N20Rik, A930007I19Rik, AA619741, Abca13, Abca4, Abcb11, Abcc3, Abcg5,
Ablim2, ABP1, Acad11, Acap1, Ackr3, Ackr2, Acot12, Acp3, Acsm3, Acta1, Actg2, Acyp2, Adamts8, Adcy5, Adcy6, Adgre5, Adgrg6, Adhfe1, Adm2, Adra2a, AF067063, AF529169, Aff1, Agrp, Ahnak,
AI317395, AI413194, AI593442, Akt1, Aldh1a2, Aldh1a3, Aldh1b1, Amigo2, Amot, Anapc10, Ang, Angpt2, Ang3, Anxa2, Anxa3, Anxa5, Ap3b2, Ap3m2, Apbb1ip, Apcdd1, Apln, Apol10b, Apol7b, Appl1, Aqp7,
Arhgap25, Arhgdib, Arid5a, Arih2, Arsa, Arsi, Art4, Asb10, Asb5, Asb9, Aspa, Aspg, Atg16l2, Atoh1, Atp2a1, Atp6v1c2, Atxn1, AU022751, Avil, AW112010, B230323A14Rik, B2m, B4galt1, B4galt5, B830008J18RIK,
Baat, Bach2, Baiap3, Batf2, Baz1a, Baz2b, BC017647, BC018465, BC019510, BC026585, BC034090, BC048679, BC049702, BC053393, Bhmt2, Bicc1, Bik, Bmp4, Btnl1, C030005H24Rik, C030013E06Rik, C030027H14Rik, C130021I20Rik, C130023O10Rik, C130075A20Rik,
C1ql3, C1qtnf9, C1ra, C1s1, C730026J16, C77484, C77681, C79119, Ca15, Ca5a, Ca5b, Cables1, Cacnb3, Cacng1, Calhm2, Capn6, Caskin1, Casp7, Casz1, Cbfa2t3, Cbll1, Ccdc169, Ccdc172, Ccdc3, Ccdc33,
Ccdc80, Ccdc82, Ccl17, Ccl7, Ccn4, Ccn5, Ccnd3, Cd109, Cd1d1, Cd2, Cd24a, Cd274, Cd276, Cd46, Cd52, Cd55, Cd55b, Cd7, Cd83, Cd8a, Cd8b1, Cdh11, Cdh2, Cdhr5, Cdk14,
Cdk15, Cdon, Cdx2, Cdx4, Ceacam10, Cebpb, Celrr, Ces5a, Cfap61, Chdh, Chpt1, Chst12, Chst8, Chsy3, Cidec, Ckb, Ckm, Cldn10, Clic5, Cmbl, Cmpk2, Cntnap2, Coch, Col17a1, Col22a1,
Col5a1, Col5a2, Col5a3, Coxfa4l3, Cpeb1, Cplane1, Cplx2, Cplx3, Cplx4, Cpne6, Cpxm2, Cracd, Crisp1, Crot, Cryga, Crygb, Crygc, Cryge, Csf3r, Csgalnact1, Csnk1e, Ctla2a, Ctnnal1, Ctsl, Ctss,
Ctxn3, Cxcl10, Cxcl14, Cxcr4, Cyb5a, Cyp26a1, Cysltr1, D18Ertd613e, D230017M19Rik, D230046O15Rik, D630003M21Rik, D830016K09Rik, D930007N19Rik, Daam2, Dab2, Dclk1, Dcstamp, Ddn, Defb36, Dixdc1, Dleu2, Dlk1, Dlx1as, Dmrt1, Dmrt3,
Dmrtc2, Dnai7, Doc2b, Dok5, Dpysl2, Drp2, Dram1, Drd1, Dsc2, Dscam, Dspp, Dtx3l, Dusp14, Dusp18, Dusp2, Dusp4, Dync1i1, Dyrk4, E030047P09Rik, E330010L02Rik, Eci2, Eci3, Efcab10, Efemp2, Efna1, EG640081,
Eif2s2, Emp1, Enkur, Enpp4, Entpd2, Entrep1, Ephb4, Erap1, Erbb3, Esm1, Esrrb, Esx1, Etnk2, Evx1, Evx1os, Fabp1, Fabp3, Fabp7, Fads1, Fam131c, Fam151b, Fam161a, Fam163a, Fam236c, Fam236e,
Fam240a, Fam246a, Fam3d, Fam89a, Fasl, Fas, Fbxo15, Fbxo27, Fbxw16, Fcgr3, Fcmr, Fezf2, Ffar2, Ffar4, Fgd6, Fgfr2, Fhl1, Fhl2, Fhod1, Flt3l, Fos, Foxa2, Foxf2, Foxo4, Frk,
Fxyd6, G630016G05Rik, G730013B05Rik, Galnt18, Gast, Gbp2, Gbp2b, Gbp3, Gbp6, Gbp8, Gcm2, Gdpd2, Gfi1b, Ghr, Ghrl, Gja4, Gjb3, Gjb4, Gjb5, Glipr2, Glis3, Glod5, Glrx, Gm10549, Gm11837,
Gm12680, Gm12866, GM1387, Gm14015, GM1467, GM257, Gm38414, Gm4166, Gm4567, Gm4779, Gm4840, Gm5105, Gm5118, Gm5821, Gm5891, Gm7696, Gm7898, Gm7932, Gm8978, Gm9124, Gm973, Gng2, Gngt1, Golt1a, Gp5,
Gpat3, Gpc3, Gpha2, Gpr139, Gpr156, Gpr20, Gpr27, Gpr85, Gprasp3, Gprc5a, Gramd1a, Grid2, Grin3a, Gsdmd, Gsn, H2-M3, H2-T10, H2-T22, Hand1, Hapln1, Hbb-bh1, Hgd, Hip1r, Hmcn1, Hmgb3,
Hmgxb4, Hoxa9, Hoxb13, Hoxc4, Hpse, Hrct1, Hs3st3b1, Hsh2d, Hspb2, Hspb3, Hspb7, Hspb8, Htr1d, Htr5b, Htra1, Idnk, Ifi27, Ifi35, Ifi47, Ifih1, Ifnb1, Igf2bp1, Igfbp5, Igh-V3660, Ighv3-5,
Igk-V8, Igkv4-72, Igll1, Igtp, Ihh, Il10rb, Il15, Il15ra, Il17rc, Il24, Insm1, Insyn1, Ipmk, Iqcf3, Iqcf5, Irag1, Irag2, Irak4, Irf1, Irgm1, Irgm2, Irx3, Isg15, Isg20, Isl2,
Islr2, Itga1, Itga7, Itih3, Jdp2, Kank1, Kctd15, Kctd18, Kctd19, Kdr, Kifc5c-ps, Kirrel1, Kis2, Kl, Klk10, Klk13, Klk1b1, Klk1b11, Klk1b22, Klk1b26, Klk1b3, Klk5, Klk7, Krt18, Krt19,
Krt8, Krt9, Krtdap, Lamb3, Lax1, Lck, Lclat1, Lcp2, Ldhb, Lgals1, Lgals12, Lgals3, Lhfpl1, Lhfpl2, Lhx1, Lhx9, Liat1, Lif, Lim2, Limch1, Lipf, Litaf, Lix1, Lman1l, Lmcd1,
LOC546296, LOC625360, LOC675962, Lonrf1, Lox, Loxl4, Lpar3, Lrmda, Lrrc18, Lta, Luzp2, Lyn, Lypd6b, Maf, Magea9, Mageb4, Majin, Mapk8ip2, MCG_21548, Mcoln2, Megf11, Meig1, Meis3, Meltf, Mettl24,
Mfge8, Mgarp, Mgat5, Misp, Mlph, Mmd, Mmp15, Mob3c, Mobp, Morc4, Mpped2, Mroh8, Mrtfa, Ms4a5, Msc, Msx1, Psap, Mtmr10, Mx2, Myadml2, Mybl2, Mycl, Myl10, Mymx, Nmi,
Myocd, Myrfl, Nanos3, Nck2, Ncmap, Nedd9, Nfe2l3, Nfib, Nfkbiz, Nhlrc3, Ninl, Nkain4, Nkx2-2, Nkx2-4, Nlrc3, Nlrp4f, Nlrp5, Nme2, Nnmt, Noct, Nod2, Nol8, Nos1ap, Notch1, Notch4,
Npc1l1, Nphp3, Nppb, Nr5a1, Nrarp, Nrk, Nrxn2, Nt5e, Ntng1, Nuak1, Nxpe3, Oas1a, Oas1b, Oas1c, Oas1d, Oas1e, Oas1g, Obox1, Obscn, Oc90, Odad4, Ogt, Omt2b, Oprl1, Or10al3,
Or10al4, Or12k8, Or13a20, Or1n1b, Or2t29, Or4c11b, Or4d5, Or4m1, Or5p69, Or5w17, Or6b3, Or8b35, Or8b57, Padi6, Palmd, Panct2, Parm1, Parp12, Parp14, Parp4, Parp9, Patj, Pbp2, Pck1, Pdlim4,
Pdzk1, Pecam1, Peg10, Pfkfb4, Pgam2, Pgr15l, Phf13, Phf19, Pif1, Pik3cd, Pik3r1, Pim1, Pink1, Pinlyp, Pisd-ps2, Pitx1, Pkd2l1, Pkdcc, Pla2g12b, Pla2g7, Plcd4, Pld1, Plekhf2, Plekhg3, Plekhg4,
Plet1, Plin2, Plvap, Plxdc1, Pnliprp2, Podxl, Rbp4, Pou6f2, Ppfia2, Ppp1r16b, Ppp1r3b, Ppp1r42, Ppp2r2c, Pramel39-ps, Pramel48, Prdm1, Prickle1, Prkaa2, Prkcq, Prkd1, Prl2c3, Prm2, Prnd, Prok1, Proser2,
Prr5l, Prrt4, Prss23, Prss46, Psd3, Psma1, Psmb10, Psmb8, Psme1, Psme2, Ptgir, Ptgs1, Pth1r, Ptpn20, Ptpru, Pygl, Pyroxd2, Qrich2, Rab19, Rab27a, Rab3b, Rac3, Radx, Raet1d, Ralgds,
Ramp1, Raph1, Rasd1, Rassf5, Rbfox1, Rbm43, Rbms1, Dsc1, Rcan1, Reep5, Reg1, Rell1, Ren1, Ren2, Resp18, Rffl, Rflnb, Rfx8, Rgs17, Rgs5, Rgs7, Rhox10, Rhox2b, Rhox4a, Rhox4c, Rhox4d,
Rhox4g, Rhox5, Rhox6, Rhox9, Ric1, Rin3, Ripor2, Rnase4, Rnf128, Rnf135, Rnf144b, Rnf182, Rnf7, Robo4, RP23-336F11.32, Rpl18a, Rsph10b, Rtbdn, Rtn3, Rtp4, Rundc3a, Ryr2, Ryr3, S100a16, S100a3,
S100a6, Saa2, Saa3, Sash3, Satb2, Scara5, Sdc4, Serpina5, Serpinb6b, Spic, Serpinb9b, Sfmbt2, Sgce, Sgcz, Sgo2a, Sgo2b, Sh3rf2, Sh3tc2, SIGLEC5, Siglecg, Sik1, Sirt4, Six2, Slamf8, Slc12a2,
Slc15a2, Slc16a9, Slc22a15, Slc22a30, Slc25a18, Slc25a20, Slc25a4, Slc26a2, Slc29a1, Slc2a3, Slc30a2, Slc35f3, Slc35g2, Slc37a2, Slc38a3, Slc3a1, Slc40a1, Slc45a2, Slc4a1, Slc4a8, Slc5a1, Slc5a3, Slc6a11, Slc6a12, Slc6a14,
Slc6a4, Slc7a9, Slco4c1, Smad6, Smim1, Smoc2, Smpdl3a, Smyd1, Snora62, Snorc, Snx10, Snx21, Snx7, Socs1, Sohlh2, Sorbs1, Sox21, Sox30, Sox6, Sox7, Sp140l2, Spin2c, Spmip11, Spo11, Sprn,
Sprr2a1, Spsb2, Spx, Srd5a3, Srpra, Srrm4, Srrm4os, Sspo, St3gal1, St3gal6, St6galnac2, St6galnac5, St8sia1, St8sia5, Stard10, Stat1, Steap3, Stra6, Stra8, Strn, Stx11, Susd4, Sytl4, Tab3, Taf7l,
Taf7l2, Tap2, Tapbp, Tapbpl, Tas2r110, Tbc1d8, Tcp10c, Tcstv5a, Tcstv6a, Tdpoz1, Tdpoz3, Tdpoz4, Tdpoz5, Tdpoz8, Tdrd5, Tdrd7, Terb1, Tex12, Tex15, Tex21, Tfap2a, Tfap2b, Tfap2c, Tfcp2l1, Tgfb1,
Tgfb2, Tgfbr2, Tgtp1, Thbd, Tiam2, Tinagl1, Tlr5, Tm4sf5, Tmbim1, Tmem106a, Tmem117, Tmem140, Tmem178, Tmem243, Tmem252, Tmem273, Tmem59, Tmem64, Tmem91, Tmod2, Tmod3, Tmprss2, Tmt1b, Tnfrsf17, Tnfrsf25,
Tnfsf18, Tnfsf9, Tph1, Tprg1, Traf1, Trav7d-6, Trim12c, Trim14, Trim21, Trim30a, Trim34a, Trpm6, Tsc22d3, Tshb, Ttc28, Ttc9b, Ttyh2, Tulp3, Tusc3, Uba7, Ubald2, Ubash3b, Ube2l6, Ube4bos1, Ucn2,
Ugdh, Uhmk1, Ulk1, Urgcp, Uroc1, Ust, Uts2, Vangl1, Vax1, Vim, Vmn1r193, Vmn2r30, Vpreb1a, Vps54, Vwa3a, Vwa5a, Vwa5b1, Wdfy4, Wdr17, Wipf1, Wnt16, Wnt3a, Wnt5b, Wnt6, Xaf1,
Xist, Xpnpep2, Zbtb10, Zbtb38, Zbtb4, Zbtb44, Zc3hav1, Zc3hav1l, Zdhhc9, Zeb1, Zeb2, Zfp202, Zfp334, Zfp352, Zfp353-ps, Zfp520-ps, Zfp59, Zfp607b, Zfp677, Zfp750, Zfp781a, Zfp820, Zim2

Down-regulated or lower (1008):
Sox8, 9430069I07Rik, Gm5820, Grifin, Zfp696, Otud6a, Slc6a7, Cldn9, Prrg4, Zic2, Pcnx2, Tmc3, Grm5, Ell2, Zic5, Cdc14a, Arhgef3, Lamtor2, Kcnj9, Bcl2l14, Pirt, Pcdh1, Eef1a2, Adamts15, Dennd2d,
Fxyd7, Ube2j1, Gm5086, Calml4, Mpv17l, BC066135, Gata3un, Prkar2b, Pdyn, Evx2, Upb1, Bend5, Pcsk2, Ankrd33b, 1700097N02Rik, Endou, Gabbr1, Fbxw13, Nhs, D830014E11Rik, Scgb1c1, Ptk2b, Acss1, Ephb1, Ubr7,
Gabra5, Upk2, 2610307P16Rik, Cacna1g, Ano2, Pcdh17, Foxp1, Gpr137c, Jakmip2, Inhbb, Cdk6, LOC676870, Ms4a7, RP23-64F17.3, Cdc50b, Samd12, 2200001K16Rik, Galr2, Tex24, Col9a3, Tead3, Tmc5, 5430402P08Rik, Vmn1r32, Or5k1,
Lrrc2, Vwf, Gfra1, Igkv4-63, Tmem229a, Mmp11, Pcdha4, Tob1, Mtcl3, Rarg, Ube2dnl1, Defa1, Atp2b3, Sphkap, Nxph3, Cavin4, Uprt, Atp13a4, Pax6, 4930519F16Rik, Epas1, Hlf, Stac, Cyp4a30b, Armcx4, Dhrs3,
Pigw, Crocc2, D430041D05Rik, Mib2, Mfap3l, Arrdc1, Irx6, Slc6a15, Sult1b1, Sema3e, Rab15, 4933414I15Rik, Cldn5, Usp28, Xdh, Lrriq4, Or2y7, Matn3, Dipk1c, Wdr86, Gm9796, Cldn1, Lyzl4, Tmem51os1, Atp1a3,
Fthl17a, Acp7, Fgf5, Ceacam2, Ntn1, St8sia3, Hrtfm1, Pllp, Wfdc17, Onecut1, Adamts17, Arrdc5, Rai14, Meox1, Raet1a, Nefm, Fbp1, Hoxb4, Nav2, Gdpd5, Ldoc1, C8a, Ldb1, BC020535, Sdr42e1,
Aqp11, Tic1, Gckr, 2410152P15Rik, AI597468, Mras, Ankrd44, 4930433N12Rik, A730098A19Rik, Casq1, Trib1, 3100002H09Rik, Maml3, Eif1ad15, Csmd2, Necab3, Hoxb8, Trerf1, Camkv, Cthrc1, Prkca, Fam25a, Npl, Fgf20, Wnt2b,
Irf2bpl, Ppp1r26, Vwa2, Spink1, Izumo2, Cyp3a13, 1700003I16Rik, Sall2, Ralyl, Trpc3, Gm266, P2ry6, Cox7b2, Slc1a1, Rnase2b, Or13a19, Fzd10, Pou3f3, 5830433I10Rik, Rassf2, Matk, Lrrk2, Ccnb2-ps, Zc3h6, Anks1b,
Pax7, BC052688, Nptx2, Gbx2, Lrrn1, Foxp4, Crlf1, Arhgap18, Spon1, Pof1b, Wfdc12, Ppp1r1b, Tspan2os, 4833422M21Rik, 9130401L11Rik, Pgap1, Hal, Chst5, E130006D01Rik, Adgrg4, AW011956, Kcnj12, Clxn, Ube2q2l, Map7d3,
Krt75, Gap43, Hopx, Rgs11, Runx1t1, Slc15a1, Gfod1, Adcyap1r1, Syt11, Reln, Gm12070, C330020E22Rik, Fam171b, Prima1, Trib2, Mmp25, Tnfsf13os, Zkscan2, Ttn, Vmn1r24, Gm14206, Magee2, Ccno, Cxcl12, 1700016D18Rik,
Sema6a, Arl4c, Zfp786, Ttll6, BC016201, Trps1, Gm20559, Vmn1r239-ps, Or6c76b, Tmprss11d, Adipoq, Cytl1, Shisa2, Thsd1, Atp1a4, Ltb, Duxf3, Stmn3, Nkain3, Hapln4, 4831410D14, Ceacam1, Rit2, Mmp23, Kcnk4,
Armcx1, Jade2, Grp, Rxrg, Asprv1, Tmem171, Cabs1, BC032203, Kcns3, Adrb1, Pdilt, Ptger4, Serpinb9e, Jag1, Htr1f, Gpm6b, Etv6, Ngfr, Gstt2, Npas1, Lrrn2, Fstl5, Fgf15, Mcf2, Tril,
Ceacam13, Tex55, Rnf212, Clcnkb, E030013I19Rik, Prox1, Mypn, Cyp2b10, Spsb4, Slc52a3, Hbq1a, Fgf3, 4930535I16Rik, LOC676070, Insc, Rtl5, Kctd8, Vmn1r53, Ppp1r9b, Pak1, A930024E05Rik, Gcnt3, Serpinb9g, Slitrk3, Cryba4,
Vav3, Plxdc2, Or9a2, Phactr2, Pianp, Defa17, Ocln, Kndc1, Kirrel2, Tnfrsf21, Macc1, Hrh3, Crct1, Tstd1, Neurod1, Cdh17, Pou4f3, Ankrd6, 4930449E01Rik, AA388235, Krabd5, Ms4a4b, Ccdc149, Rerg, Ppm1j,
Zfp652, Clvs2, Nat8, Apof, Nxf3, Accsl, Mir670hg, Apobec2, Itga9, B020011L13Rik, Casr, Cfap77, Stpg3, Pcyt1b, Pax8, A730020M07Rik, Wipf3, Prcd, Lmo4, Bicdl2, Dbhos, Armcx6, Tmem35a, Mpped1, Tgfbi,
V1RA3, Gm3336, Myo1f, Dpp4, Ldlrad4, Slc47a1, 4933433G19Rik, Acoxl, Radil, Dip2c, Ccn3, Il13ra1, Gpm6a, Prss8, Phactr3, 4931415C17Rik, L3mbtl3, Rigi, Prom2, Cpt1a, Gm7244, Rnf133, Kng2, Gzmn, Tppp3,
Pitpnc1, Kcnq1, Slc41a2, Sel1l3, Manba, Jazf1, Tacstd2, 9330159F19Rik, Smim5, Gpld1, Slc28a3, Adap1, Cyp2b9, Vmn2r-ps105, Lpar1, Eaf2, Alpk3, Or14a258, Dop1b, Chrd, Lypd2, Zbtb8a, Cops3, Arhgap24, Camk2n1,
Prok2, Lhx5, Arhgef19, Cdkl4, Klrg2, Rragb, Setbp1, Dab1, Bhlhe22, Styxl1, St6gal1, Plcxd1, Grm6, Klhl7, 1110020A21Rik, Sp8, Dnhd1, Nebl, Trav7-4, Nr5a2, Rcor2, Or1m1, Dnmt3a, 4930429B21Rik, Ankrd34a,
Slc35d3, Rab39b, Myh4, Tnfsf11, Defa6, Gal3st4, 9330159N05Rik, Nes, Fam181b, Ripply1, Gadd45g, Zyg11a, F2r, Cfap206, Dhh, Sis, Fgf18, Kcnj3, Mal2, Igfbp2, Igkv4-90, Gbx1, Zfp740, Krtap6-1, Akap11,
1700017J07Rik, Arhgef9, Esp6, Dll1, Pdpn, E130202H07Rik, Colec12, Slitrk5, Lratd2, Kdm2b, Rprm, Npw, Foxd3, Cyp4f14, Amz1, Btla, Abca6, Adamts9, Mapk11, 1500004F05Rik, Bcar3, Or2y1g, 2310057B04Rik, Gm11992, Ca2,
Slc25a15, Rarres1, Tafa3, Ppargc1b, Otop1, Fcer2a, Defa-rs10, Mup8, Gdf1, BC028528, Lpar6, Lypd3, Clps, Gm1553, Bcam, Lef1, Hecw1, Tmem45b, Cdhr1, Miat, Fkbp14, P2ry2, Kng1, Ranbp3l, Camk1d,
Kcng1, Ifit2, Pramel4, Dnmt3bos, Brsk2, Tnni3, Trim36, Sult6b1, E130201H02Rik, Pkib, Neurod5, C230040D14, D16Ertd472e, Apol6, Fam110d, Ticam2, Ackr5, Jam2, Hsd11b2, Bmerb1, A730049H05Rik, Ube2u, Prap1, Egr2, Jph4,
Cobl, 2310047K21Rik, Or8b3, Nav3, Serpinb6c, Inha, Tmem238, Gm20558, Cyp2c40, Ablim1, Ebf1, Fmn2, Mgl2, Timp4, Scgn, G6pd2, Spta1, Itgb7, 1700066M21Rik, Gli2, Eif1a, Zfp810, Stx3, Adamtsl1, Sema3f,
Nmnat3, Serpinb1b, Slc9a2, Edn1, EG619965, Arpp21, Il10, Kcnq2, Unc5cl, Kcnj11, C80143, Gm6658, Duox2, Tnnc2, Pfkm, Myot, Gm5091, Epcam, Or2r3, Skor1, Igkv4-57, Ano1, Mid1ip1, Pdzph1, A130015J22Rik,
Efnb2, Igf2bp2, Lamc2, Myef2, Crip3, Flrt1, Cbr3, Htr3a, Mfap2, Gm4856, Galnt14, Dll4, Mir124a-1hg, Ggt1, Cacng6, Krtap21-1, Or4c120, Vrtn, Cyyr1, Itga8, Gm5606, 5033406O09Rik, 9430041J12Rik, Ccdc85a, Nlrp1c-ps,
Arfgef3, Igip, Cds1, Aadac, 4932412D23Rik, Chmp4c, 1810007D17Rik, Itpka, D430019H16Rik, Htr1b, Frmd4a, Pramel7, Fam131b, Bmpr1b, Celf5, Nap1l2, Slc20a2, Chst7, Fgf4, Slc26a9, Igkv4-91, Bcl11b, Gjd2, Gm5301, Pou3f1,
Zcchc18, Apol8, Has2, E030030I06Rik, Slc39a8, Il25, Adamtsl5, Cdrt4, Laptm5, Tmem79, A330094K24Rik, Pak3, Vwa1, Fxyd4, Stmn4, 4933438K21Rik, Or14a260, Cd38, Rims4, Cyp2c23, Igkv4-69, Defa4, Sntb2, Nr2f1, Henmt1,
Cdh9, Cd209b, Dleu7, Aff3, Cdhr2, Mup4, Mgat3, Calca, Cyp2b23, Bdh2, Wt1, Fhl4, Stox2, Platr7, Ulbp3, Tgm3, Drc5, 2210406O10Rik, Nrxn1, Nmnat2, Slc6a16, Or2y13, B3galt1, Cimap3, Raet1b,
Ccnd1, Mpp4, Cilp2, Ca4, Exph5, Samd9l, Lrrc8c, Enpp3, Oprk1, Tcerg1l, 1700108F19Rik, Pdzrn4, 1700041G16Rik, Notum, Defa23, Slc23a2, Col2a1, Tmem114, Frmd5, Cabp4, Slc6a3, Rab30, Wdr95, Ucma, Tceal6,
Ptn, H2-T13, Bst1, Tchh, Edn2, Mgat5b, Mesp1, Bcan, Gm16434, Myl3, Ovol1, Tnfsf15, Mab21l4, C330004P14Rik, 4932431L22Rik, Pla2g5, Sack1b, Pbx1, Igsf9, C130031E09Rik, Cyp2c54, Gm1322, Arhgef15, Tac4, Dnaaf3,
Tmem59l, Gad1, Fgr, D030051J21Rik, Vat1l, Cachd1, Zkscan4, Ydjc, Cfap161, 1700048B10Rik, Map1b, Ptchd4, Psmb11, Cldn6, Nipal4, Ramp3, Slc5a11, Hipk4, Lrp8, Ttyh1, Dock10, Serpini1, Nptx1, Hmgcll1, Akr1c21,
Tbc1d9, LOC545174, Serpinb6d, Plekhf1, Tafa4, Slc27a2, Marcks, Cacna1h, Sorbs2, Calcr, Anpep, Dtna, Epha4, Clca1, Marveld3, Rasgrp1, Slc6a1, Vwa7, Slc38a5, BC035947, Cmklr2, Il1rl2, 4930515I15, Dnmt3b, Epha1,
Bcl2l10, Hck, 9930012K11Rik, Chd5, Fabp12, Myo18b, Dtx4, Ntrk2, Vwde, Mybphl, Mmd2, Gm9918, Zic1, C330022C24Rik, Pag1, Cdkn1c, Fsd1l, Col18a1, Atp2b2, Tac2, Slc35f1, Hhip, Prmt8, Hes6, Ms4a6d,
Ms4a4d, Saxo1, Gprin2, Amigo1, Zfp608, Batf, Dok2, Rassf9, Foxc2, Cap2, Inka2, Hoxb7, Armc3, BC063263, Defa24, Npr3, Kcnk1, Tmprss12, Cdc42ep5, Grhl2, Vmn1r23, Tbc1d4, Mbl2, Slitrk4, 9930014A18Rik,
Igf1, Mcc, C130074G19Rik, 6330409D20Rik, Platr26, Irak3, Psg19, Rnf39, Kif1a, 9430085M18Rik, Clmb, Sned1, Bcl11a, Zfyve28, Rsph14, Prps2, Il10ra, Pde4b, Hoxa4, Cped1, 4930556M19Rik, 2210009P08Rik, Anxa10, Ccdc150, Gm6419,
Zfp973, Zfp493, Hivep2, Sox1, 1700086P04Rik, Tdrd6, 4833414E09Rik, Rdh16, Ugt1a5, Pm20d2, P3h4, Sly, En1, Defa3, Cacng8, Tal1, Plcxd3, GM6920, Eppk1, Cps1, Lratd1, Cd207, Pakap, Opcml, Ptprj,
Zswim6, Tff3, Pdgfc, Zcchc12, Tnfaip6, Tal2, LOC676330, Krt71, Vegfc, C230066G23Rik, Eya1, Tmem54, Chrna9, 4930542C21Rik, Tmem220, Atp11a, Map2k3os, Sypl2, Spink11, Myc, Arc, Synj2, A830052D11Rik, Ankrd35, Rnf152, Teddm3,
Sorcs2, Epop, Fgf17, Gata6, Ms4a14, Xkr5, Erv3, 3110005L24Rik, Lonrf2, 2310043M15Rik, Fzd9, Gabra3, Bcl6b, Rabgap1l, Urah, 5031410I06Rik, Sfrp1, Nphs1, Krt79, Pdzd2, Polr3gl, Syndig1, Mup20, Tmprss5, Ildr2,
Rsph4a, LOC380994, Trim61, Actn3, Tm9sf5, Amer2, Akap14, Faim2, BC051019, Gm5134, Ier5, 2410137M14Rik, 4930556J24Rik, AI504432, 5430401F13Rik, Cdc42ep3, 6720475J19Rik, Syt13, Cypt12, 2610528J11Rik, Akr1c13, Aass, Loricrin, Akr1cl, Slc46a3, Jmy,
Snn, Egfl6, Ccer2, Prss22, Fbxl21, Klra20, Lgr6, Or2ag2b, Chrna1, Pate14, Gpr135, Msantd5f1, Gas7, Bnipl, 1110032F04Rik, Ttpa, Btg1b, 6720467L15RIK, A330009N23Rik, Tub, Gngt2, Ap1m2, Mapk10, Msantd5f6, Igsf21,
9130008F23Rik, Atp1b2, Fes, Thbs3, Sox4

Gene set: T-19796622
Study: PMID:19796622
